Disease: Pigmented Nevus
Species: Homo sapiens
Database: Rat Genome Database disease ontology annotations
Description: A nevus containing melanin. The term is usually restricted to nevocytic nevi (round or oval collections of melanin-containing nevus cells occurring at the dermoepidermal junction of the skin or in the dermis proper) or moles, but may be applied to other pigmented nevi.
Identifier: DOID:9005120
Synonyms: Melanocytic Nevi; Melanocytic Nevus; Pigmented Nevi
Parent terms: is a Nevus
Child terms with annotated genes: large congenital melanocytic nevus (6); mongolian spot (14); Blue Nevus (7); Nevus of Ota (2); Spindle Cell Nevus (1)
Evidence codes: EXP inferred from experiment; IAGP association of genotype and phenotype

Genes annotated directly (6):
- NF1 (neurofibromin 1): EXP from CTD PMID:25119042
- ACP5 (acid phosphatase 5, tartrate resistant): IAGP from ClinVar PMID:21217752
- SARS2 (seryl-tRNA synthetase 2, mitochondrial): IAGP from ClinVar PMID:17576681; IAGP from ClinVar PMID:25741868
- SUZ12 (SUZ12 polycomb repressive complex 2 subunit): EXP from CTD PMID:25119042
- SNRNP200 (small nuclear ribonucleoprotein U5 subunit 200): IAGP from ClinVar
- EED (embryonic ectoderm development): IAGP from ClinVar PMID:25741868

Further genes annotated to more specific terms (28):
- ADAMTS2 (ADAM metallopeptidase with thrombospondin type 1 motif 2)
- ANKRD11 (ankyrin repeat domain 11)
- BAP1 (BRCA1 associated deubiquitinase 1)
- CD3G (CD3 gamma subunit of T-cell receptor complex)
- CHD4 (chromodomain helicase DNA binding protein 4)
- DYNC1H1 (dynein cytoplasmic 1 heavy chain 1)
- FMO3 (flavin containing dimethylaniline monoxygenase 3)
- GLMN (glomulin)
- GNAQ (G protein subunit alpha q)
- GNPTAB (N-acetylglucosamine-1-phosphate transferase subunits alpha and beta)
- HRAS (HRas proto-oncogene, GTPase)
- IGF1R (insulin like growth factor 1 receptor)
- IRF2BPL (interferon regulatory factor 2 binding protein like)
- KCNH1 (potassium voltage-gated channel subfamily H member 1)
- KCNQ5 (potassium voltage-gated channel subfamily Q member 5)
- KDM5B (lysine demethylase 5B)
- NRAS (NRAS proto-oncogene, GTPase)
- PHIP (PHIP subunit of CUL4-Ring ligase complex)
- PIEZO2 (piezo type mechanosensitive ion channel component 2)
- PTCH1 (patched 1)
- SLC26A3 (solute carrier family 26 member 3)
- SMC1A (structural maintenance of chromosomes 1A)
- SMPD1 (sphingomyelin phosphodiesterase 1)
- STXBP1 (syntaxin binding protein 1)
- SYP (synaptophysin)
- TEK (TEK receptor tyrosine kinase)
- USP9X (ubiquitin specific peptidase 9 X-linked)
- VARS2 (valyl-tRNA synthetase 2, mitochondrial)
